NR1I2 (nuclear receptor subfamily 1 group I member 2)
Homo sapiens, ChIP-Atlas target genes

Method: ChIP-seq peaks within 1 kb of the transcription start site, averaged over public experiments; at most 1,000 genes are listed

Genes ranked by mean peak score (17):
MTRNR2L10, MTRNR2L8, RGPD2, RGPD1, MTRNR2L6, MTRNR2L2, MTRNR2L9, CYP3A4, CYP7A1, CYP24A1, SULT2A1, HPGDS, SLCO1A2, TNFSF11, PCK1, NR0B2, ENPP2
